Organism: Homo sapiens
Source: Harmonizome dataset GeneRIF Biological Term Annotations
Set type: biological term
Association: gene-biological term associations from literature-supported statements describing functions of genes
Measurement: association by literature curation

Genes (23):
- HLA-G (major histocompatibility complex, class I, G)
- ABI1 (abl interactor 1)
- HIF1A (hypoxia inducible factor 1 subunit alpha)
- TGFB1 (transforming growth factor beta 1)
- CD40LG (CD40 ligand)
- PAX8 (paired box 8)
- CXCL8 (C-X-C motif chemokine ligand 8)
- SIGLEC9 (sialic acid binding Ig like lectin 9)
- TNFAIP6 (TNF alpha induced protein 6)
- PTEN (phosphatase and tensin homolog)
- ZBTB16 (zinc finger and BTB domain containing 16)
- ERBB2 (erb-b2 receptor tyrosine kinase 2)
- MMP16 (matrix metallopeptidase 16)
- LY96 (lymphocyte antigen 96)
- EPHA2 (EPH receptor A2)
- CD40 (CD40 molecule)
- ERG (ETS transcription factor ERG)
- TLR2 (toll like receptor 2)
- NFKB1 (nuclear factor kappa B subunit 1)
- EPAS1 (endothelial PAS domain protein 1)
- WNT3A (Wnt family member 3A)
- PPARG (peroxisome proliferator activated receptor gamma)
- TLR4 (toll like receptor 4)

Gene list: capsular
